Organism: Mus musculus
Source: Enrichr library Allen Brain Atlas
Set type: genes expressed above or below the brain average in a brain structure
Resource: http://www.brain-map.org/

Up-regulated or higher (301):
Abcc2, Abcd3, Abhd2, Abtb1, Acad8, Acadl, Ace, Adamts16, Aicda, Allc, Ankrd28, Ap3s2, Armcx5, Artn, Atp1b4, Atp8b1, Avpr2, AW554918, Bcl10, Bin3, Bivm, Bloc1s1, Blvra, Bmpr1b, C16ORF72,
C17ORF80, C2ORF57, C4ORF51, Capza3, Catsper1, Ccdc106, Ccdc116, Ccdc61, Cd320, Cdc42bpg, Celsr1, Cenpp, Cflar, Chdh, Chrna1, Churc1, Clps, Cnga4, Ccr4, Cog5, Colgalt1, Coq9, Corin, Cpap, Csf1,
Csrp2, Csta1, Cstb, Ctrl, Cxcl3, Cyp2s1, Dennd3, Dmac2l, Dmbx1, Dmp1, Dsc2, Dydc2, Dynlt4, Dytn, Ebf2, Efs, Ehf, Eif4ebp3, Elf4, Elovl1, Emilin3, Emx2, Enpp4, Epgn, Eral1,
Esrrb, Etnk2, F10, Fam124b, Fam170a, Fan1, Flt3l, Foxa3, Frrs1, Frs3, Ftmt, Fut4, Gab1, Gabpa, Galnt1, Galntl5, Galr2, Gas2l1, Gfra3, Gfral, Ghrh, Gimap4, Gjb1, Glyat, Gns,
Gp1bb, Gphn, Gpr160, Greb1l, Grem2, Gys2, Hapln2, Hdac6, Hlx, Hmgb4, Hoxa3, Hoxb13, Idua, Ifne, Igf1, Il7r, Irx2, Irx4, Isca2, Itga11, Itgad, Kcne3, KIAA1324L, Kif13b, Kif26a,
Kifc3, Klc4, Klhl26, Krt17, Krt18, Krt40, Krt84, Lats1, Lcn9, Lctl, Ldhd, Leprot, Limd1, LOC100129924, Lrp2bp, Lrrc27, M6pr, Mab21l1, Mab21l2, Map2k3, Mapk12, Mapk15, Mast4, Mbtps2, Mcf2,
Med8, Mfsd12, Micos10, Mill2, Minar1, Minpp1, Mip, Mkks, Mocs2, Mov10l1, Mrgprx2, Mrpl10, Msh5, Myh7, Myl12b, Nrf1, Ninl, Nlrc4, Nme5, Nup210, Oca2, Odad1, Ofd1, Or4n5, Or52d1,
Or6a2, Osbpl1a, Otor, Otp, Otx1, P2ry13, Palb2, Panx2, Pard6g, Pbld1, Pcdhga3, Pdcl, Pdgfrb, Pdgfrl, Pdzd7, Pigp, Pknox1, Pla2g6, Plekhn1, Pnma5, Pnpla5, Pold4, Polh, Pou2af1, Pou2af3,
Pram1, Prdm14, Prelp, Prpf4, Prpf40b, Prr5l, Ptger1, Ptgr2, Rab11a, Rad50, Rag2, Ralgps1, Rasgrp3, Raver1, Rel, Rem1, Rgs5, Rhbdd3, Rida, Rint1, Rln3, Rnf128, Rnf166, Rrm1, RSPH3,
Rxfp1, Sacm1l, Sall3, Scap, Cd36, Scrib, Sema3b, Sema3d, Senp5, Serac1, Sfxn4, Sgpl1, Shox2, Skp2, Slc2a1, Slc2a2, Slurp1, Snapc1, Snrnp35, Snx6, Sox18, Spmap2, Sptlc2, Srd5a3, Stard10,
Stard9, Stc2, Sycp2, Syn3, Syt4, TAS2R7, TAZ, Tfpi, Thumpd2, Tigd4, Tinf2, Tm7sf3, Tm9sf4, Tmc2, Tmc4, Tmco1, Tmem192, Tmem41b, Tmem67, Tmem72, Tnn, Tns2, Tpo, Tppp2, Trip11,
Tshb, Tshz2, Tspan32, Tssc4, Ttc12, Ttc16, Ttc34, Tyw2, Ube2v2, Ucn, Ugt2b5, Usp40, Usp54, Utp15, Vcam1, Veph1, Xcl1, Xkr5, Zbtb49, Zfp217, Zfp641, Zfp786, Zfx, ZNF251, ZNF454,
Znrf4

Down-regulated or lower (300):
Aadac, Abcb4, Abhd13, Adam2, Adra2c, Agxt, Ahsg, Alg3, Alk, Amn, Amotl1, Angel1, Aoc3, Apoh, Arb2a, Areg, Arhgap9, Asrgl1, Atf7ip, Atp23, Atxn1, B3gnt4, Bik, Brox, C10ORF32,
C10ORF90, C11ORF49, C11ORF54, C11ORF94, C12ORF45, C16ORF70, C16ORF93, C1ORF56, C2ORF47, C2ORF49, C5ORF47, C7ORF34, Calhm2, Cbx1, Cbx2, Cd109, Cd2, Cd7, Cdc20, Cdca5, Cdkl4, Cdx1, Ceacam19, Cenpe, Cenpt,
Cep290, Chst9, Chtf8, Cidec, Clip1, Cnga2, Col7a1, Coro1a, Cpt1b, Crispld2, Cryba1, Cryz, Ctps2, Cxcr3, CYP2C9, CYP4A22, Dcst1, Ddah1, Ddx46, Derl1, Dgkk, Dhfr, Diras2, Dnajc16, Drd5,
Eaf2, Edn2, Elmod2, Epc2, Epx, Erich1, Erlec1, Esco2, Esrp2, Etv1, F2rl1, Fam110a, Fam167b, Fam20a, Fam32a, Fam89a, Fancd2, Fbxl20, Fbxo48, Fcna, Fgd6, Fgl2, Fndc7, Ftsj1, Get4,
Gga1, Gimap6, Gin1, Golga4, Gp9, Gpr132, Gpr155, Gpr156, Gpr39, Gpr4, Gtsf1l, Guca2a, Gucy2c, Gusb, Hacd4, Higd1c, HIST2H2BF, Hk2, Hltf, Hoga1, Htra3, Htra4, Icam2, Icos, Ido2,
Ikzf4, Il12a, Il17b, Ism1, ISY1-RAB43, Itgal, Itgb3, Jam2, Kcns2, Kcnu1, Kif2c, Klk12, Klk4, Klk5, Kras, Krt15, Krt7, Lap3, Ldb2, Lhfpl4, LOC100132146, LOC728637, Lrg1, Lrrc2, Lrrc8b,
Luc7l, Mak16, Gck, Mccc2, Mcoln2, Mef2d, Mei4, Mfap2, Mical1, Mob3a, Mgat1, Morc1, Mri1, Mrpl36, Mrpl38, Mtmr2, Myl1, Mynn, Nmi, Myoz1, Naa15, Naa35, Nags, Nans, Ncan,
Neto2, Nkg7, Nlrc3, Noc4l, Npffr2, Nrap, Nsmce4a, Nxnl1, Or10s1, OR1L6, Or1q1, Or4q3, Or5a1, OR7C2, Osbpl10, Padi6, Pah, Pawr, Pcdhb3, PCDHGB3, Pck2, Pde8b, Pdia5, Pdzd8, Pfas,
Phf23, Phtf2, Piga, Pigl, Pik3c2a, Pkp4, Pla2g3, Plekhf1, Postn, Prnd, Proc, Prr23a1, Prr5, Prrc1, Prss33, Pth2r, Ptk2, Pts, Rbm28, Rbm4b, Rcn3, Rgmb, Zfp36, Rnf2, Rnpc3,
Ror1, Rpe, Rps6kb1, Rrp9, Rsl24d1, Sack1a, Sack1e, Sds, Scamp2, Scamp4, Scn3a, Sesn2, Setdb2, Sgce, Sh3tc2, SI, Sil1, Slc19a3, Slc25a41, Slc33a2, Slc3a1, Slc47a1, Slc52a2, Slc66a2, Slc75a1,
Smc5, Socs6, Sp7, Spata21, Spata4, Spdya, Spem1, Spint1, Spmip8, Ssh1, Ssx2ip, St6galnac1, Stox1, Svbp, Syngr4, Sypl2, Tas1r1, Tbpl1, Tgm4, Thap12, Thbs1, Tinagl1, Tlcd4, Tm7sf2, Tmem144,
Tmem164, Tmem213, Tmem88, Tnfsf15, Tom1, Tpd52l1, Traf1, Trdmt1, Trim60, UGT1A4, Unc13b, Upk2, Upp2, Usp15, Wdr19, Xkr4, Xrcc4, Xylb, Yipf4, Yipf7, Zc3h10, Zfand2b, Zfp638, ZNF384, Zpld1

Set: supragenual nucleus
